Disease: gastrointestinal lymphoma
Species: Xenopus laevis
Database: Alliance of Genome Resources disease annotations
Identifier: DOID:903
Parent terms: is a lymphoma; is a gastrointestinal system cancer
Evidence codes: IEA electronic annotation

Associated genes (2):
- kmt2d.L (lysine methyltransferase 2D L homeolog): marker via orthology, IEA based on KMT2D (Hsa)
- kmt2d.S (lysine methyltransferase 2D S homeolog): marker via orthology, IEA based on KMT2D (Hsa)
